Gene set: Oncogenesis list
Species: Homo sapiens
Database: Enrichr library Enrichr Users Contributed Lists 2020
Set type: gene lists contributed by users
Resource: https://maayanlab.cloud/Enrichr

Genes (242):
ABL1, AHR, AKR1B10, AKR1B15, AKT1, ALDH1A1, ALK, APC, APEX1, ARID1A, ATM, AURKA, BCR, BIRC5, BMI1, BRAF, BRCA1, BTG2, CBX7, CCND1, CCNE1, CD44, CDH1, CDK4, CDKN1A,
CDKN1B, CDKN2A, CDKN2B, CDX2, CHFR, CLPTM1L, COMMD3-BMI1, CTNNB1, CYLD, CYP1A1, CYP1B1, DAPK1, DICER1, DKK3, DLC1, DMBT1, DNMT1, DNMT3A, DNMT3B, E2F1, EGFR, ELF3, EPCAM, EPHX1, ERBB2,
ERCC2, ERCC4, ERCC5, EWSR1, EZH2, FBXW7, FERMT2, FGFR3, FHIT, FOSL1, FOXM1, FOXO1, GAS5, GATA6, GDF15, GLI1, GSTM1, GSTM5, GSTP1, GSTT1, HDGF, HIF1A, HIPK2, HMGA1, HMGA2,
HOTAIR, HOXA9, HOXB7, HPGD, HRAS, ID1, IGF1R, ING1, ING2, ING4, JUN, KDM1A, KDM4A, KLF4, KLF5, KMT2A, KRAS, LAMTOR5, LAPTM4B, LATS1, LATS2, LGR5, LIN28A, MALAT1, MAX,
MDM2, MDM4, MECOM, MED19, MET, MGMT, MIR100, MIR101-1, MIR106A, MIR124-1, MIR125A, MIR129-2, MIR137, MIR145, MIR146A, MIR148A, MIR17, MIR17HG, MIR182, MIR195, MIR196A1, MIR200B, MIR203A, MIR203B, MIR205,
MIR212, MIR217, MIR26A1, MIR26B, MIR31, MIR34A, MIR34B, MIR34C, MIR375, MIR494, MIR675, MIR93, MIRLET7A1, MIRLET7C, MLH1, MPG, MSH2, MST1R, MTA1, MTDH, MTOR, MUC4, MUTYH, MYCN, NAA10,
NANOG, NANOGP1, NANOGP8, NAT1, NAT2, NBN, NDRG1, NFE2L2, NFKB1, NKX3-1, NOTCH1, NQO1, NRAS, NSD3, NUP98, OGG1, PDCD4, PIK3CA, PIM1, PIN1, PKM, PLCE1, POU5F1, POU5F1B, PRDM2,
PROM1, PSCA, PSMD10, PTEN, PTGS2, PTP4A3, PTTG1, PTTG2, PTTG3P, PVT1, RAF1, RALA, RALB, RARB, RASSF1, RB1, RELA, RNF43, RUNX1, RUNX3, SERPINB5, SFRP1, SFRP2, SFRP4, SHH,
SKI, SKP2, SMAD4, SMYD3, SNAI1, SNAI2, SNCG, SOD2, SOX2, SOX7, SRC, STAT3, STK11, SULT1A1, SULT1A2, SULT1A3, SULT1A4, TERT, TFAP2C, TFF1, TINCR, TIPE2, TP63, TP73, TWIST1,
UHRF1, USP22, VHL, WIF1, WNT1, WNT2B, WWOX, WWTR1, XPA, XPC, XRCC1, XRCC3, XRCC4, YAP1, YY1, ZBTB7A, ZEB1
